posterior polymorphous corneal dystrophy 1
Rattus norvegicus, Rat Genome Database disease ontology annotations

A posterior polymorphous corneal dystrophy that has material basis in autosomal dominant inheritance of mutation in the OVOL2 gene on chromosome 20p11.23.

Identifier: DOID:0110855
Synonyms: CHED1; corneal endothelial dystrophy 1; corneal endothelial dystrophy 1, autosomal dominant; hereditary polymorphous posterior corneal dystrophy; Maumenee corneal dystrophy; OVOL2-related condition
Parent terms: is a autosomal dominant disease; is a posterior polymorphous corneal dystrophy
Evidence codes: ISO sequence orthology

Genes annotated directly (4):
- Vsx1 (visual system homeobox 1): ISO from ClinVar PMID:11978762; ISO PMID:16384943
- Zeb1 (zinc finger E-box binding homeobox 1): ISO from ClinVar PMID:25741868
- Ovol2 (ovo-like zinc finger 2): ISO from OMIM; ISO from ClinVar PMID:25741868; ISO from CTD PMID:26749309
- Slc4a11 (solute carrier family 4 member 11): ISO from ClinVar PMID:25182519
